Organism: Rattus norvegicus
Source: Reactome, Enrichment Map gene sets
Note: members projected from human orthologs

Genes (13):
Anxa2, Hrg, Plat, Plau, Plaur, Plg, S100a10, Serpinb2, Serpinb6a, Serpinb8, Serpine1, Serpine2, Serpinf2

Pathway: Dissolution of Fibrin Clot
Identifier: R-RNO-75205.1
